Organism: Homo sapiens
Source: TFLink, small- and large-scale evidence (part 1 of 4)

Targets (13618):
A1BG, AAAS, AAGAB, AAK1, AAMDC, AAMP, AANAT, AARD, AARS1, AARSD1, AASDH, AASDHPPT, AATF, ABAT, ABCA10, ABCA2, ABCA3, ABCA5, ABCA7, ABCB1, ABCB10, ABCB6, ABCB8, ABCB9, ABCC1,
ABCC10, ABCC11, ABCC12, ABCC3, ABCC4, ABCC5, ABCD1, ABCD2, ABCD3, ABCD4, ABCE1, ABCF1, ABCF2, ABCF3, ABCG1, ABCG2, ABHD1, ABHD10, ABHD11, ABHD12, ABHD12B, ABHD13, ABHD14A, ABHD14A-ACY1, ABHD14B,
ABHD15, ABHD16A, ABHD17A, ABHD17B, ABHD18, ABHD2, ABHD3, ABHD4, ABHD5, ABHD6, ABHD8, ABI1, ABI2, ABI3, ABITRAM, ABL1, ABL2, ABLIM1, ABLIM2, ABLIM3, ABR, ABRACL, ABRAXAS1, ABRAXAS2, ABT1,
ABTB1, ABTB2, ABTB3, ACAA1, ACAA2, ACACA, ACACB, ACAD10, ACAD11, ACAD8, ACAD9, ACADL, ACADM, ACADS, ACADSB, ACADVL, ACAP1, ACAP2, ACAP3, ACAT1, ACAT2, ACBD3, ACBD4, ACBD5, ACBD6,
ACBD7, ACCS, ACD, ACE, ACER1, ACER2, ACER3, ACHE, ACIN1, ACKR2, ACLY, ACO1, ACO2, ACOT11, ACOT13, ACOT2, ACOT7, ACOT8, ACOT9, ACOX1, ACOX2, ACOX3, ACOXL, ACP1, ACP2,
ACP5, ACP6, ACP7, ACRBP, ACSBG1, ACSBG2, ACSF2, ACSF3, ACSL1, ACSL3, ACSL4, ACSL6, ACSS1, ACSS2, ACSS3, ACTA1, ACTA2, ACTB, ACTG1, ACTL6A, ACTL6B, ACTMAP, ACTN1, ACTN3, ACTN4,
ACTR10, ACTR1A, ACTR1B, ACTR2, ACTR3, ACTR3B, ACTR3C, ACTR5, ACTR6, ACTR8, ACTRT3, ACVR1, ACVR1B, ACVR1C, ACVR2A, ACVR2B, ACVRL1, ACY1, ACYP1, ACYP2, ADA, ADA2, ADAM10, ADAM11, ADAM12,
ADAM15, ADAM17, ADAM19, ADAM22, ADAM23, ADAM29, ADAM8, ADAM9, ADAMTS1, ADAMTS10, ADAMTS14, ADAMTS15, ADAMTS17, ADAMTS19, ADAMTS2, ADAMTS20, ADAMTS3, ADAMTS5, ADAMTS6, ADAMTS7, ADAMTS9, ADAMTSL2, ADAMTSL3, ADAMTSL4, ADAMTSL5,
ADAP1, ADAP2, ADAR, ADARB1, ADARB2, ADAT1, ADAT2, ADAT3, ADCK1, ADCK2, ADCK5, ADCY1, ADCY3, ADCY5, ADCY6, ADCY7, ADCY8, ADCY9, ADCYAP1, ADD1, ADD2, ADGB, ADGRA3, ADGRB1, ADGRB2,
ADGRB3, ADGRD1, ADGRE2, ADGRE3, ADGRE5, ADGRF1, ADGRF2P, ADGRF3, ADGRG1, ADGRG3, ADGRG6, ADGRG7, ADGRL1, ADGRL2, ADGRL3, ADGRV1, ADH5, ADHFE1, ADI1, ADIG, ADIPOR1, ADIPOR2, ADISSP, ADK, ADM,
ADNP, ADNP2, ADO, ADORA1, ADORA2A, ADORA2B, ADPGK, ADPRH, ADPRHL1, ADPRM, ADPRS, ADRA1A, ADRA1D, ADRA2B, ADRA2C, ADRM1, ADSL, ADSS1, ADSS2, ADTRP, AEBP1, AEBP2, AEN, AFAP1, AFAP1L1,
AFAP1L2, AFDN, AFF1, AFF3, AFF4, AFG1L, AFG2A, AFG2B, AFG3L2, AFMID, AFTPH, AGA, AGAP1, AGAP3, AGBL3, AGBL4, AGBL5, AGFG1, AGFG2, AGGF1, AGK, AGL, AGMAT, AGO1, AGO2,
AGO3, AGO4, AGPAT1, AGPAT2, AGPAT3, AGPAT4, AGPAT5, AGPS, AGR2, AGRN, AGTPBP1, AGTRAP, AGXT, AHCTF1, AHCY, AHCYL1, AHCYL2, AHDC1, AHI1, AHNAK, AHNAK2, AHR, AHRR, AHSA1, AHSA2P,
AIDA, AIF1, AIF1L, AIFM1, AIFM2, AIG1, AIMP1, AIMP2, AIP, AIRIM, AJAP1, AJM1, AJUBA, AK1, AK2, AK3, AK4, AK5, AK6, AK7, AK9, AKAP1, AKAP10, AKAP11, AKAP12,
AKAP13, AKAP17A, AKAP19, AKAP3, AKAP5, AKAP7, AKAP8, AKAP8L, AKAP9, AKIP1, AKIRIN1, AKIRIN2, AKNAD1, AKR1A1, AKR1B1, AKR1C2, AKR1D1, AKR1E2, AKR7A2, AKT1, AKT1S1, AKT2, AKT3, AKTIP, ALAD,
ALAS1, ALCAM, ALDH16A1, ALDH18A1, ALDH1A2, ALDH1A3, ALDH1B1, ALDH1L1, ALDH1L2, ALDH2, ALDH3A1, ALDH3B1, ALDH3B2, ALDH4A1, ALDH5A1, ALDH6A1, ALDH9A1, ALDOA, ALDOC, ALG1, ALG10, ALG10B, ALG11, ALG12, ALG13,
ALG14, ALG2, ALG3, ALG5, ALG6, ALG8, ALG9, ALK, ALKBH1, ALKBH2, ALKBH4, ALKBH5, ALKBH6, ALKBH7, ALLC, ALMS1, ALOX12, ALOX12B, ALOX15, ALOX5, ALOXE3, ALPL, ALS2, ALS2CL, ALX4,
ALYREF, AMACR, AMBRA1, AMD1, AMDHD1, AMDHD2, AMER1, AMFR, AMIGO1, AMIGO2, AMIGO3, AMMECR1, AMMECR1L, AMN, AMN1, AMOT, AMOTL1, AMOTL2, AMPD2, AMPD3, AMT, AMZ1, AMZ2, ANAPC1, ANAPC10,
ANAPC11, ANAPC13, ANAPC15, ANAPC16, ANAPC2, ANAPC4, ANAPC5, ANAPC7, ANG, ANGEL1, ANGEL2, ANGPT1, ANGPTL4, ANGPTL6, ANGPTL8, ANK2, ANK3, ANKAR, ANKDD1A, ANKEF1, ANKFY1, ANKH, ANKHD1, ANKHD1-EIF4EBP3, ANKIB1,
ANKLE1, ANKLE2, ANKMY1, ANKMY2, ANKRA2, ANKRD10, ANKRD11, ANKRD12, ANKRD13A, ANKRD13B, ANKRD13C, ANKRD13C-DT, ANKRD13D, ANKRD16, ANKRD17, ANKRD18A, ANKRD18B, ANKRD2, ANKRD20A2P, ANKRD20A3P, ANKRD20A4P, ANKRD20A8P, ANKRD22, ANKRD23, ANKRD24,
ANKRD26, ANKRD27, ANKRD28, ANKRD29, ANKRD30A, ANKRD30BL, ANKRD31, ANKRD33, ANKRD33B, ANKRD34A, ANKRD34B, ANKRD35, ANKRD36, ANKRD36B, ANKRD36C, ANKRD37, ANKRD39, ANKRD40, ANKRD40CL, ANKRD42, ANKRD45, ANKRD46, ANKRD49, ANKRD50, ANKRD52,
ANKRD53, ANKRD54, ANKRD55, ANKRD6, ANKRD62, ANKRD63, ANKRD65, ANKRD7, ANKRD9, ANKS1A, ANKS1B, ANKS3, ANKS6, ANKUB1, ANKZF1, ANLN, ANO1, ANO10, ANO2, ANO3, ANO4, ANO6, ANO7, ANO8, ANO9,
ANOS1, ANP32A, ANP32B, ANP32E, ANPEP, ANTKMT, ANTXR2, ANTXRL, ANXA11, ANXA2, ANXA2R, ANXA3, ANXA4, ANXA5, ANXA6, ANXA7, AOC1, AOPEP, AP1AR, AP1B1, AP1G1, AP1G2, AP1M1, AP1M2, AP1S1,
AP1S2, AP1S3, AP2A1, AP2A2, AP2B1, AP2M1, AP2S1, AP3B1, AP3B2, AP3D1, AP3M1, AP3M2, AP3S1, AP3S2, AP4B1, AP4E1, AP4M1, AP4S1, AP5B1, AP5M1, AP5S1, AP5Z1, APAF1, APBA1, APBA2,
APBA3, APBB1, APBB2, APBB3, APC, APC2, APCDD1, APCDD1L, APEH, APEX1, APEX2, APH1A, APH1B, API5, APIP, APLF, APLN, APLNR, APLP1, APLP2, APMAP, APOA1, APOB, APOBEC3B, APOBEC3C,
APOBEC3D, APOBEC3F, APOBEC3G, APOBR, APOC2, APOH, APOL2, APOL4, APOL6, APOLD1, APOM, APOO, APOOL, APP, APPBP2, APPL1, APPL2, APRT, APTX, AQP10, AQP11, AQP3, AQP4, AQP5, AQP7,
AQR, AR, ARAF, ARAP1, ARAP2, ARAP3, ARB2A, ARC, ARCN1, AREG, AREL1, ARF1, ARF3, ARF4, ARF5, ARF6, ARFGAP1, ARFGAP2, ARFGAP3, ARFGEF1, ARFGEF2, ARFGEF3, ARFIP1, ARFIP2, ARFRP1,
ARG2, ARGLU1, ARHGAP1, ARHGAP10, ARHGAP11A, ARHGAP11B, ARHGAP12, ARHGAP17, ARHGAP18, ARHGAP19, ARHGAP20, ARHGAP21, ARHGAP22, ARHGAP23, ARHGAP24, ARHGAP25, ARHGAP26, ARHGAP27, ARHGAP28, ARHGAP29, ARHGAP30, ARHGAP31, ARHGAP32, ARHGAP33, ARHGAP4,
ARHGAP42, ARHGAP44, ARHGAP45, ARHGAP5, ARHGAP8, ARHGAP9, ARHGDIA, ARHGDIB, ARHGEF1, ARHGEF10, ARHGEF10L, ARHGEF11, ARHGEF12, ARHGEF16, ARHGEF17, ARHGEF18, ARHGEF19, ARHGEF2, ARHGEF25, ARHGEF26, ARHGEF28, ARHGEF3, ARHGEF33, ARHGEF37, ARHGEF38,
ARHGEF39, ARHGEF4, ARHGEF6, ARHGEF7, ARHGEF9, ARID1A, ARID1B, ARID2, ARID3A, ARID3B, ARID3C, ARID4A, ARID4B, ARID5A, ARIH1, ARIH2, ARIH2OS, ARK2C, ARK2N, ARL1, ARL10, ARL11, ARL13B, ARL14EP, ARL15,
ARL16, ARL2, ARL2-SNX15, ARL2BP, ARL3, ARL4A, ARL4C, ARL4D, ARL5A, ARL5B, ARL6, ARL6IP1, ARL6IP4, ARL6IP5, ARL6IP6, ARL8A, ARL8B, ARMC1, ARMC10, ARMC2, ARMC3, ARMC5, ARMC6, ARMC7, ARMC8,
ARMC9, ARMCX2, ARMCX3, ARMCX4, ARMCX5, ARMCX6, ARMH1, ARMH3, ARMH4, ARNT, ARNT2, ARPC1A, ARPC1B, ARPC2, ARPC3, ARPC4, ARPC4-TTLL3, ARPC5, ARPC5L, ARPIN, ARPIN-AP3S2, ARRB1, ARRB2, ARRDC1, ARRDC2,
ARRDC3, ARRDC4, ARSA, ARSB, ARSD, ARSG, ARSJ, ARSK, ARSL, ART3, ART4, ART5, ARTN, ARV1, ARVCF, ARX, ASAH1, ASAH2B, ASAP1, ASAP2, ASAP3, ASB1, ASB13, ASB16, ASB3,
ASB6, ASB7, ASB8, ASB9, ASCC1, ASCC2, ASCC3, ASCL1, ASDURF, ASF1A, ASF1B, ASGR1, ASH1L, ASH2L, ASIC1, ASIC3, ASIC4, ASL, ASMTL, ASNS, ASNSD1, ASPDH, ASPH, ASPHD1, ASPHD2,
ASPM, ASPNAT, ASPSCR1, ASRGL1, ASS1, ASTE1, ASTN1, ASTN2, ASXL1, ASXL2, ASZ1, ATAD1, ATAD2, ATAD2B, ATAD3A, ATAD3B, ATAD5, ATAT1, ATE1, ATF1, ATF2, ATF3, ATF4, ATF5, ATF6,
ATF6B, ATF7, ATF7-NPFF, ATF7IP, ATF7IP2, ATG10, ATG12, ATG13, ATG14, ATG16L1, ATG16L2, ATG2A, ATG2B, ATG3, ATG4A, ATG4B, ATG4C, ATG4D, ATG5, ATG7, ATG9A, ATG9B, ATIC, ATL1, ATL2,
ATL3, ATM, ATMIN, ATN1, ATOH1, ATOSA, ATOSB, ATOX1, ATP10D, ATP11A, ATP11B, ATP11C, ATP12A, ATP13A1, ATP13A2, ATP13A3, ATP13A4, ATP1A1, ATP1A3, ATP1B1, ATP1B2, ATP1B3, ATP23, ATP2A1, ATP2A2,
ATP2A3, ATP2B1, ATP2B3, ATP2C1, ATP2C2, ATP4A, ATP5F1A, ATP5F1B, ATP5F1C, ATP5F1D, ATP5F1E, ATP5IF1, ATP5MC1, ATP5MC2, ATP5MC3, ATP5ME, ATP5MF, ATP5MF-PTCD1, ATP5MG, ATP5MJ, ATP5MK, ATP5PD, ATP5PF, ATP5PO, ATP6AP1,
ATP6AP1L, ATP6V0A1, ATP6V0A2, ATP6V0B, ATP6V0C, ATP6V0D1, ATP6V0E1, ATP6V0E2, ATP6V1A, ATP6V1B2, ATP6V1C1, ATP6V1C2, ATP6V1D, ATP6V1E1, ATP6V1E2, ATP6V1F, ATP6V1G1, ATP6V1G2, ATP6V1G2-DDX39B, ATP6V1H, ATP7A, ATP7B, ATP8A1, ATP8A2, ATP8B1,
ATP8B2, ATP8B3, ATP8B4, ATP9A, ATP9B, ATPAF1, ATPAF2, ATPSCKMT, ATR, ATRAID, ATRIP, ATRN, ATRNL1, ATRX, ATXN1, ATXN10, ATXN1L, ATXN2, ATXN2L, ATXN3, ATXN7, ATXN7L1, ATXN7L2, ATXN7L3, ATXN7L3B,
AUH, AUNIP, AUP1, AURKA, AURKAIP1, AURKB, AUTS2, AVL9, AVPI1, AVPR1B, AVPR2, AXDND1, AXIN1, AXIN2, AXL, AZGP1, AZI2, AZIN1, AZIN2, B2M, B3GALNT1, B3GALNT2, B3GALT4, B3GALT5, B3GALT6,
B3GAT3, B3GLCT, B3GNT2, B3GNT4, B3GNT5, B3GNT6, B3GNT8, B3GNT9, B4GALNT1, B4GALNT2, B4GALNT3, B4GALNT4, B4GALT1, B4GALT2, B4GALT3, B4GALT4, B4GALT5, B4GALT6, B4GALT7, B4GAT1, B9D1, B9D2, BABAM1, BABAM2, BACE1,
BACE2, BACH1, BACH2, BAD, BAG1, BAG2, BAG3, BAG4, BAG5, BAG6, BAHCC1, BAHD1, BAIAP2, BAIAP2L1, BAIAP2L2, BAIAP3, BAK1, BAMBI, BANF1, BANP, BAP1, BAP18, BARD1, BARHL1, BARHL2,
BARX1, BARX2, BASP1, BATF, BATF2, BATF3, BAX, BAZ1B, BAZ2A, BAZ2B, BBIP1, BBLN, BBOF1, BBS1, BBS10, BBS12, BBS2, BBS4, BBS5, BBS7, BBS9, BBX, BCAM, BCAN, BCAP29,
BCAP31, BCAR1, BCAR3, BCAS2, BCAS3, BCAS4, BCAT2, BCCIP, BCDIN3D, BCKDHA, BCKDHB, BCKDK, BCL10, BCL11A, BCL11B, BCL2, BCL2A1, BCL2L1, BCL2L11, BCL2L12, BCL2L13, BCL2L14, BCL2L2, BCL3, BCL6,
BCL6B, BCL7A, BCL7B, BCL7C, BCL9, BCL9L, BCLAF1, BCO1, BCOR, BCORL1, BCR, BCS1L, BDH1, BDNF, BDP1, BEAN1, BECN1, BEGAIN, BEND3, BEND6, BEND7, BEST3, BET1, BET1L, BEX1,
BEX2, BFAR, BFSP1, BGLAP, BHLHA15, BHLHA9, BHLHE23, BHLHE40, BHLHE41, BHMT2, BICC1, BICD1, BICD2, BICDL1, BICRA, BICRAL, BID, BIN1, BIN3, BIRC2, BIRC3, BIRC5, BIRC6, BIRC7, BIRC8,
BIVM, BIVM-ERCC5, BKGD, BLACE, BLCAP, BLM, BLMH, BLNK, BLOC1S2, BLOC1S3, BLOC1S4, BLOC1S5, BLOC1S5-TXNDC5, BLOC1S6, BLTP1, BLTP2, BLTP3A, BLTP3B, BLVRA, BLVRB, BLZF1, BMAL1, BMAL2, BMERB1, BMF,
BMI1, BMP1, BMP2, BMP2K, BMP3, BMP4, BMP6, BMP7, BMP8A, BMP8B, BMPER, BMPR1A, BMPR1B, BMPR2, BMS1, BNC1, BNC2, BNIP1, BNIP2, BNIP3, BNIP3L, BOC, BOD1, BOD1L1, BOLA1,
BOLA3, BOP1, BORA, BORCS5, BORCS7, BORCS7-ASMT, BORCS8, BPGM, BPHL, BPI, BPIFB2, BPNT1, BPNT2, BPTF, BRAF, BRAP, BRAT1, BRCA1, BRCA2, BRCC3, BRD1, BRD10, BRD2, BRD3, BRD3OS,
BRD4, BRD7, BRD8, BRD9, BRF1, BRF2, BRI3, BRI3BP, BRICD5, BRINP2, BRIP1, BRIX1, BRK1, BRME1, BRMS1, BRMS1L, BROX, BRPF1, BRPF3, BRSK1, BRSK2, BRWD1, BSCL2, BSDC1, BSG,
BSN, BSPRY, BST2, BTAF1, BTBD1, BTBD10, BTBD17, BTBD19, BTBD2, BTBD3, BTBD6, BTBD7, BTBD8, BTBD9, BTD, BTF3, BTF3L4, BTG1, BTG2, BTG3, BTG4, BTK, BTN2A1, BTN2A2, BTN3A1,
BTNL9, BTRC, BUB1, BUB1B, BUB3, BUD13, BUD23, BUD31, BYSL, BZW1, BZW2, C10orf143, C10orf53, C10orf67, C10orf71, C11orf21, C11orf24, C11orf52, C11orf65, C11orf68, C11orf71, C11orf91, C11orf96, C11orf97, C11orf98,
C12orf43, C12orf57, C12orf60, C12orf71, C12orf76, C14orf119, C14orf39, C14orf93, C15orf40, C15orf61, C15orf62, C16orf86, C16orf95, C17orf100, C17orf107, C17orf113, C17orf58, C17orf67, C17orf75, C18orf21, C18orf32, C18orf54, C19orf12, C19orf25, C19orf33,
C19orf38, C19orf44, C19orf47, C19orf48P, C19orf53, C19orf67, C19orf73, C19orf81, C19orf84, C1D, C1GALT1, C1GALT1C1, C1GALT1C1L, C1orf105, C1orf116, C1orf122, C1orf159, C1orf174, C1orf198, C1orf21, C1orf210, C1orf216, C1orf232, C1orf35, C1orf50,
C1orf52, C1orf53, C1orf56, C1orf74, C1QBP, C1QL1, C1QL4, C1QTNF1, C1QTNF2, C1QTNF6, C1RL, C2, C20orf141, C20orf96, C21orf58, C21orf91, C22orf23, C22orf39, C22orf46P, C2CD2, C2CD2L, C2CD3, C2CD4A, C2CD4B, C2CD4C,
C2CD5, C2orf15, C2orf42, C2orf68, C2orf69, C2orf72, C2orf76, C2orf81, C2orf92, C3, C3orf18, C3orf38, C3orf52, C3orf62, C3orf70, C3orf80, C3orf85, C4orf33, C4orf36, C4orf46, C4orf50, C5orf15, C5orf22, C5orf24, C5orf34,
C5orf52, C5orf63, C6, C6orf120, C6orf132, C6orf136, C6orf47, C6orf52, C6orf62, C7orf25, C7orf57, C8G, C8orf33, C8orf44, C8orf48, C8orf58, C8orf76, C8orf82, C8orf88, C9, C9orf40, C9orf43, C9orf50, C9orf72, C9orf78,
C9orf85, CA1, CA11, CA13, CA14, CA2, CA5A, CA5B, CA7, CA8, CA9, CAAP1, CAB39, CAB39L, CABIN1, CABLES1, CABLES2, CABP1, CABP4, CABYR, CACFD1, CACHD1, CACNA1A, CACNA1C, CACNA1D,
CACNA1E, CACNA1F, CACNA1G, CACNA1H, CACNA1S, CACNA2D1, CACNA2D2, CACNA2D3, CACNB1, CACNB2, CACNB3, CACNB4, CACNG1, CACNG2, CACNG4, CACNG8, CACTIN, CACUL1, CACYBP, CAD, CADM1, CADM2, CADM4, CADPS2, CAGE1,
CALB1, CALB2, CALCOCO1, CALCOCO2, CALCR, CALD1, CALHM1, CALHM2, CALHM3, CALHM6, CALM1, CALM2, CALM3, CALML3, CALML4, CALN1, CALR, CALR3, CALU, CALY, CAMK1, CAMK1D, CAMK2A, CAMK2B, CAMK2D,
CAMK2G, CAMK2N1, CAMK2N2, CAMK4, CAMKK1, CAMKK2, CAMKMT, CAMLG, CAMP, CAMSAP1, CAMSAP2, CAMSAP3, CAMTA1, CAMTA2, CAND1, CAND2, CANT1, CANX, CAP1, CAP2, CAPG, CAPN1, CAPN10, CAPN12, CAPN14,
CAPN15, CAPN2, CAPN5, CAPN7, CAPNS1, CAPRIN1, CAPRIN2, CAPS2, CAPZA1, CAPZA2, CAPZB, CARD10, CARD14, CARD19, CARD8, CARD9, CARF, CARHSP1, CARINH, CARM1, CARMIL1, CARMIL2, CARMIL3, CARNMT1, CARS1,
CARS2, CASC3, CASD1, CASK, CASKIN1, CASKIN2, CASP2, CASP3, CASP6, CASP7, CASP8, CASP9, CASR, CASS4, CAST, CASTOR1, CASTOR2, CASTOR3P, CASZ1, CAT, CATSPERD, CATSPERE, CATSPERG, CATSPERQ, CATSPERT,
CAV1, CAV2, CAVIN1, CAVIN3, CBARP, CBFA2T2, CBFA2T3, CBFB, CBL, CBLB, CBLC, CBLL1, CBLN1, CBLN3, CBR1, CBR3, CBR4, CBX1, CBX2, CBX3, CBX4, CBX5, CBX6, CBX7, CBX8,
CBY1, CC2D1A, CC2D1B, CC2D2B, CCAR1, CCAR2, CCDC102B, CCDC106, CCDC107, CCDC110, CCDC112, CCDC116, CCDC117, CCDC12, CCDC120, CCDC121, CCDC122, CCDC124, CCDC125, CCDC126, CCDC127, CCDC13, CCDC134, CCDC136, CCDC137,
CCDC138, CCDC14, CCDC142, CCDC144A, CCDC144NL, CCDC146, CCDC148, CCDC149, CCDC15, CCDC150, CCDC157, CCDC159, CCDC160, CCDC163, CCDC167, CCDC169, CCDC170, CCDC171, CCDC174, CCDC178, CCDC18, CCDC181, CCDC183, CCDC184, CCDC185,
CCDC186, CCDC191, CCDC192, CCDC22, CCDC24, CCDC25, CCDC27, CCDC28A, CCDC28A-AS1, CCDC3, CCDC30, CCDC32, CCDC33, CCDC34, CCDC38, CCDC40, CCDC42, CCDC43, CCDC47, CCDC51, CCDC57, CCDC59, CCDC6, CCDC61, CCDC62,
CCDC63, CCDC66, CCDC68, CCDC69, CCDC7, CCDC71, CCDC71L, CCDC74A, CCDC74B, CCDC77, CCDC78, CCDC8, CCDC82, CCDC83, CCDC85A, CCDC85B, CCDC85C, CCDC86, CCDC87, CCDC88A, CCDC88B, CCDC88C, CCDC9, CCDC90B, CCDC91,
CCDC92, CCDC93, CCDC97, CCDC9B, CCER2, CCHCR1, CCK, CCL15, CCL15-CCL14, CCL25, CCL27, CCL28, CCM2, CCM2L, CCN1, CCN3, CCN5, CCNA1, CCNA2, CCNB1, CCNB2, CCNC, CCND1, CCND2, CCND3,
CCNDBP1, CCNE1, CCNE2, CCNF, CCNG1, CCNG2, CCNH, CCNI, CCNI2, CCNJ, CCNJL, CCNK, CCNL1, CCNL2, CCNO, CCNP, CCNQ, CCNT1, CCNT2, CCNY, CCNYL1, CCP110, CCPG1, CCR10, CCR3,
CCR7, CCRL2, CCS, CCSAP, CCSER1, CCSER2, CCT2, CCT3, CCT4, CCT5, CCT6A, CCT6B, CCT7, CCT8, CCZ1, CCZ1B, CD109, CD151, CD163L1, CD164, CD164L2, CD19, CD1D, CD200, CD22,
CD24, CD247, CD248, CD274, CD2AP, CD2BP2, CD302, CD320, CD33, CD36, CD37, CD40, CD46, CD47, CD55, CD58, CD59, CD6, CD63, CD68, CD70, CD72, CD74, CD81, CD82,
CD83, CD9, CD99, CD99L2, CDA, CDADC1, CDAN1, CDC123, CDC14A, CDC14B, CDC16, CDC20, CDC20B, CDC23, CDC25A, CDC25B, CDC25C, CDC26, CDC27, CDC34, CDC37, CDC37L1, CDC40, CDC42, CDC42BPA,
CDC42BPB, CDC42BPG, CDC42EP1, CDC42EP2, CDC42EP3, CDC42EP4, CDC42EP5, CDC42SE1, CDC42SE2, CDC45, CDC50A, CDC50B, CDC5L, CDC6, CDC7, CDC73, CDCA2, CDCA3, CDCA4, CDCA5, CDCA7, CDCA7L, CDCA8, CDCP1, CDH1,
CDH11, CDH12, CDH15, CDH16, CDH18, CDH2, CDH22, CDH24, CDH26, CDH3, CDH4, CDH5, CDH7, CDHR1, CDHR2, CDHR4, CDIN1, CDIP1, CDIPT, CDK1, CDK10, CDK11A, CDK11B, CDK12, CDK13,
CDK14, CDK16, CDK17, CDK18, CDK19, CDK2, CDK20, CDK2AP1, CDK2AP2, CDK3, CDK4, CDK5, CDK5R1, CDK5R2, CDK5RAP2, CDK5RAP3, CDK6, CDK7, CDK8, CDK9, CDKAL1, CDKL1, CDKL2, CDKL3, CDKL5,
CDKN1A, CDKN1B, CDKN1C, CDKN2A, CDKN2AIP, CDKN2B, CDKN2C, CDKN2D, CDKN3, CDNF, CDON, CDPF1, CDR2, CDR2L, CDS1, CDS2, CDT1, CDV3, CDYL, CDYL2, CEACAM16, CEACAM21, CEACAM5, CEACAM7, CEBPA,
CEBPB, CEBPD, CEBPE, CEBPG, CEBPZ, CEBPZOS, CECR2, CEL, CELF1, CELF2, CELF3, CELF4, CELF6, CELSR1, CELSR2, CELSR3, CEMIP, CEMIP2, CEMP1, CENATAC, CEND1, CENPA, CENPB, CENPBD1P, CENPC,
CENPE, CENPF, CENPI, CENPK, CENPL, CENPM, CENPN, CENPO, CENPP, CENPQ, CENPS, CENPS-CORT, CENPT, CENPU, CENPV, CENPW, CENPX, CEP104, CEP112, CEP120, CEP126, CEP131, CEP135, CEP15, CEP152,
CEP164, CEP170, CEP170B, CEP19, CEP192, CEP20, CEP250, CEP290, CEP295, CEP350, CEP41, CEP43, CEP44, CEP55, CEP57, CEP57L1, CEP63, CEP68, CEP70, CEP72, CEP76, CEP78, CEP83, CEP85, CEP85L,
CEP89, CEP95, CEP97, CEPT1, CERCAM, CERK, CERKL, CERS2, CERS4, CERS5, CERS6, CERT1, CES1, CES2, CES3, CES4A, CETN1, CETN2, CFAP119, CFAP184, CFAP20, CFAP206, CFAP20DC, CFAP210, CFAP221,
CFAP263, CFAP276, CFAP298, CFAP298-TCP10L, CFAP299, CFAP36, CFAP410, CFAP418, CFAP43, CFAP44, CFAP45, CFAP46, CFAP52, CFAP53, CFAP54, CFAP58, CFAP61, CFAP68, CFAP70, CFAP73, CFAP74, CFAP91, CFAP92, CFAP96, CFAP97,
CFAP97D1, CFAP99, CFDP1, CFL1, CFL2, CFLAR, CGB2, CGB7, CGGBP1, CGN, CGREF1, CGRRF1, CH25H, CHAC2, CHADL, CHAF1A, CHAF1B, CHAMP1, CHAT, CHCHD1, CHCHD10, CHCHD2, CHCHD3, CHCHD4, CHCHD5,
CHCHD6, CHCHD7, CHCT1, CHD1, CHD1L, CHD2, CHD3, CHD4, CHD6, CHD7, CHD8, CHD9, CHDH, CHEK1, CHEK2, CHERP, CHFR, CHGB, CHI3L2, CHIC1, CHIC2, CHID1, CHIT1, CHKA, CHKB,
CHKB-CPT1B, CHLSN, CHM, CHML, CHMP1A, CHMP1B, CHMP2A, CHMP2B, CHMP3, CHMP4A, CHMP4B, CHMP4C, CHMP5, CHMP7, CHN1, CHORDC1, CHP1, CHP2, CHPF, CHPF2, CHPT1, CHRAC1, CHRD, CHRM1, CHRM3,
CHRNA3, CHRNA5, CHRNA7, CHRNA9, CHRNB1, CHRNB2, CHRNB4, CHRND, CHRNE, CHST1, CHST10, CHST11, CHST12, CHST13, CHST14, CHST15, CHST2, CHST3, CHST7, CHSY1, CHSY3, CHTF18, CHTF8, CHTOP, CHUK,
CHURC1, CHURC1-FNTB, CIAO1, CIAO2A, CIAO2B, CIAO3, CIAPIN1, CIART, CIB1, CIB2, CIBAR1, CIC, CIDEA, CIDEB, CILK1, CILP, CILP2, CIMAP1C, CIMAP3, CIMIP2C, CIMIP6, CINP, CIP2A, CIPC, CIRBP,
CIRSR, CISD1, CISD2, CISD3, CISH, CIT, CITED1, CITED2, CITED4, CIZ1, CKAP2, CKAP2L, CKAP5, CKB, CKLF, CKLF-CMTM1, CKM, CKMT2, CKS1B, CKS2, CLASP1, CLASP2, CLASRP, CLBA1, CLCC1,
CLCF1, CLCN2, CLCN3, CLCN4, CLCN5, CLCN6, CLCNKA, CLDN1, CLDN12, CLDN14, CLDN15, CLDN16, CLDN19, CLDN23, CLDN3, CLDN4, CLDN6, CLDN7, CLDN8, CLDND1, CLDND2, CLEC16A, CLEC3A, CLGN, CLHC1,
CLIC1, CLIC3, CLIC4, CLINT1, CLIP1, CLIP2, CLIP3, CLIP4, CLK1, CLK2, CLK3, CLK4, CLMB, CLMN, CLMP, CLN3, CLN5, CLN6, CLN8, CLNS1A, CLOCK, CLP1, CLPB, CLPP, CLPS,
CLPTM1, CLPTM1L, CLPX, CLSPN, CLSTN1, CLSTN2, CLSTN3, CLTA, CLTB, CLTC, CLTCL1, CLU, CLUH, CLUL1, CLVS2, CLXN, CLYBL, CMAS, CMBL, CMC1, CMC2, CMC4, CMIP, CMPK1, CMPK2,
CMSS1, CMTM3, CMTM4, CMTM7, CMTM8, CMTR1, CMTR2, CNBD2, CNBP, CNDP2, CNEP1R1, CNGA1, CNGA3, CNGA4, CNIH1, CNIH2, CNIH4, CNKSR1, CNKSR2, CNKSR3, CNN1, CNN2, CNN3, CNNM2, CNNM3,
CNNM4, CNOT1, CNOT10, CNOT11, CNOT12, CNOT2, CNOT3, CNOT4, CNOT6, CNOT6L, CNOT7, CNOT8, CNOT9, CNP, CNPPD1, CNPY2, CNPY3, CNPY4, CNR1, CNRIP1, CNST, CNTD1, CNTFR, CNTLN, CNTN1,
CNTN4, CNTN5, CNTNAP1, CNTNAP2, CNTNAP3, CNTRL, CNTROB, COA1, COA3, COA4, COA5, COA6, COA7, COA8, COBL, COBLL1, COCH, COG1, COG2, COG3, COG5, COG6, COG7, COG8, COIL,
COL12A1, COL13A1, COL16A1, COL18A1, COL19A1, COL1A1, COL1A2, COL22A1, COL23A1, COL25A1, COL4A1, COL4A2, COL4A3, COL4A4, COL5A1, COL5A3, COL6A1, COL6A2, COL7A1, COL8A1, COL9A2, COL9A3, COLEC11, COLGALT1, COLGALT2,
COMMD1, COMMD10, COMMD2, COMMD3, COMMD3-BMI1, COMMD4, COMMD5, COMMD6, COMMD7, COMMD8, COMMD9, COMT, COMTD1, COP1, COPA, COPB1, COPB2, COPE, COPG1, COPG2, COPRS, COPS2, COPS3, COPS4, COPS5,
COPS6, COPS7A, COPS7B, COPS8, COPS9, COPZ1, COQ10A, COQ10B, COQ2, COQ3, COQ4, COQ5, COQ6, COQ7, COQ8A, COQ8B, COQ9, CORIN, CORO1A, CORO1B, CORO1C, CORO2A, CORO6, CORO7, CORO7-PAM16,
COTL1, COX10, COX14, COX15, COX16, COX17, COX18, COX19, COX20, COX4I1, COX5A, COX5B, COX6A1, COX6B1, COX6B2, COX6C, COX7A2, COX7A2L, COX7C, COX8A, COXFA4, COXFA4L2, CPA4, CPA5, CPAMD8,
CPAP, CPD, CPE, CPEB1, CPEB2, CPEB3, CPEB4, CPED1, CPLANE1, CPLANE2, CPLX1, CPM, CPNE1, CPNE2, CPNE3, CPNE5, CPNE7, CPNE8, CPOX, CPPED1, CPQ, CPS1, CPSF1, CPSF2, CPSF3,
CPSF4, CPSF6, CPSF7, CPT1A, CPT1B, CPT1C, CPT2, CPTP, CPZ, CR1L, CR2, CRABP1, CRABP2, CRACD, CRACDL, CRACR2A, CRACR2B, CRAMP1, CRAT, CRB2, CRB3, CRBN, CRCP, CREB1, CREB3,
CREB3L1, CREB3L2, CREB3L4, CREB5, CREBBP, CREBL2, CREBRF, CREBZF, CREG1, CREG2, CRELD1, CRELD2, CREM, CRIM1, CRIP2, CRIP3, CRIPAK, CRIPT, CRISPLD1, CRISPLD2, CRK, CRKL, CRLF1, CRLF3, CRLS1,
CRMP1, CRNKL1, CROCC, CROT, CRPPA, CRTAP, CRTC1, CRTC2, CRTC3, CRY1, CRY2, CRYBA1, CRYBA2, CRYBG1, CRYBG2, CRYBG3, CRYL1, CRYM, CRYZ, CRYZL1, CS, CSAD, CSAG1, CSDE1, CSE1L,
CSF1, CSF2, CSF3R, CSGALNACT1, CSGALNACT2, CSK, CSKMT, CSNK1A1, CSNK1D, CSNK1E, CSNK1G1, CSNK1G2, CSNK1G3, CSNK2A1, CSNK2A2, CSNK2B, CSPG4, CSPG5, CSPP1, CSRNP1, CSRNP2, CSRNP3, CSRP1, CSRP2, CST3,
CST6, CSTB, CSTF1, CSTF2, CSTF3, CT55, CT62, CT83, CTBP1, CTBP2, CTBS, CTC1, CTCF, CTCFL, CTDNEP1, CTDP1, CTDSP1, CTDSP2, CTDSPL, CTDSPL2, CTF1, CTH, CTHRC1, CTIF, CTNNA1,
CTNNA2, CTNNA3, CTNNAL1, CTNNB1, CTNNBIP1, CTNNBL1, CTNND2, CTNS, CTPS1, CTPS2, CTR9, CTSA, CTSB, CTSC, CTSD, CTSF, CTSH, CTSL, CTSV, CTSZ, CTTN, CTTNBP2, CTTNBP2NL, CTU1, CTU2,
CTXN1, CUEDC1, CUEDC2, CUL1, CUL2, CUL3, CUL4A, CUL4B, CUL7, CUL9, CUTA, CUTC, CUX1, CWC15, CWC22, CWC27, CWF19L1, CWF19L2, CWH43, CX3CL1, CXADR, CXCL12, CXCL14, CXCL16, CXCL2,
CXCL8, CXCR4, CXCR5, CXCR6, CXorf38, CXorf58, CXorf65, CXXC1, CXXC4, CXXC5, CYB561, CYB561A3, CYB561D1, CYB561D2, CYB5A, CYB5B, CYB5D1, CYB5D2, CYB5R1, CYB5R3, CYB5R4, CYB5R5, CYBA, CYBC1, CYBRD1,
CYC1, CYCS, CYFIP1, CYFIP2, CYGB, CYLD, CYP11A1, CYP17A1, CYP1A1, CYP1B1, CYP20A1, CYP21A2, CYP24A1, CYP26A1, CYP26B1, CYP27A1, CYP27B1, CYP2C18, CYP2E1, CYP2R1, CYP2S1, CYP2U1, CYP2W1, CYP39A1, CYP46A1,
CYP4B1, CYP4F11, CYP4F12, CYP4F3, CYP4V2, CYP4X1, CYP51A1, CYP7B1, CYREN, CYRIB, CYSRT1, CYSTM1, CYTH1, CYTH2, CYTH3, CYTH4, CZIB, D2HGDH, DAAM1, DAB1, DAB2, DAB2IP, DACH2, DACT1, DACT3,
DAD1, DAG1, DAGLA, DAGLB, DALRD3, DAO, DAP, DAP3, DAPK1, DAPK2, DAPK3, DAPP1, DARS1, DARS2, DAW1, DAXX, DAZAP1, DAZAP2, DBF4, DBI, DBN1, DBNDD1, DBNDD2, DBNL, DBP,
DBR1, DBT, DCAF1, DCAF11, DCAF12, DCAF13, DCAF15, DCAF16, DCAF17, DCAF4, DCAF4L2, DCAF5, DCAF6, DCAF7, DCAF8, DCAKD, DCBLD1, DCBLD2, DCC, DCDC2, DCHS2, DCK, DCLK1, DCLK2, DCLRE1A,
DCLRE1B, DCLRE1C, DCP1A, DCP1B, DCP2, DCPH1, DCPS, DCST2, DCTD, DCTN1, DCTN2, DCTN4, DCTN5, DCTN6, DCTPP1, DCUN1D1, DCUN1D2, DCUN1D3, DCUN1D4, DCUN1D5, DCXR, DDA1, DDAH1, DDAH2, DDB1,
DDB2, DDHD1, DDHD2, DDI2, DDIAS, DDIT3, DDIT4, DDIT4L, DDN, DDOST, DDR1, DDRGK1, DDX1, DDX10, DDX11, DDX17, DDX18, DDX19A, DDX19B, DDX20, DDX21, DDX23, DDX24, DDX25, DDX27,
DDX28, DDX31, DDX39A, DDX39B, DDX3X, DDX3Y, DDX41, DDX42, DDX43, DDX46, DDX47, DDX49, DDX5, DDX50, DDX51, DDX52, DDX53, DDX54, DDX55, DDX56, DDX59, DDX6, DDX60, DDX60L, DEAF1,
DECR1, DECR2, DEDD, DEDD2, DEF6, DEF8, DEGS1, DEGS2, DEK, DELE1, DEMA1, DENND10, DENND11, DENND1A, DENND1B, DENND1C, DENND2B, DENND2C, DENND2D, DENND3, DENND4A, DENND4B, DENND4C, DENND5A, DENND5B,
DENND6A, DENND6B, DENR, DEPDC1, DEPDC1B, DEPDC4, DEPDC5, DEPDC7, DEPP1, DEPTOR, DERA, DERL1, DERL2, DERL3, DERPC, DESI1, DESI2, DET1, DEUP1, DEXI, DFFA, DFFB, DGAT1, DGAT2, DGCR2,
DGCR6L, DGCR8, DGKA, DGKD, DGKE, DGKG, DGKH, DGKK, DGKQ, DGKZ, DGLUCY, DGUOK, DHCR24, DHCR7, DHDDS, DHDH, DHFR, DHFR2, DHODH, DHPS, DHRS1, DHRS11, DHRS12, DHRS13, DHRS3,
DHRS4, DHRS4L2, DHRS7, DHRS7B, DHRSX, DHTKD1, DHX15, DHX16, DHX29, DHX30, DHX32, DHX33, DHX34, DHX35, DHX37, DHX38, DHX40, DHX57, DHX58, DHX8, DHX9, DIABLO, DIAPH1, DIAPH2, DIAPH3,
DICER1, DIDO1, DIMT1, DIO1, DIO3, DIP2A, DIP2B, DIP2C, DIPK1A, DIPK1B, DIPK2A, DIRAS1, DIRAS2, DIRAS3, DIS3, DIS3L, DIS3L2, DISC1, DISP1, DISP2, DISP3, DIXDC1, DKC1, DKK1, DKKL1,
DLAT, DLC1, DLD, DLEC1, DLEU1, DLG1, DLG2, DLG3, DLG4, DLG5, DLGAP2, DLGAP3, DLGAP4, DLGAP5, DLK1, DLK2, DLL1, DLL3, DLL4, DLST, DLX1, DLX2, DLX3, DLX4, DLX5,
DLX6, DMAC2, DMAC2L, DMC1, DMD, DMGDH, DMKN, DMPK, DMRT2, DMTF1, DMTN, DMWD, DMXL1, DMXL2, DNA2, DNAAF1, DNAAF10, DNAAF19, DNAAF2, DNAAF3, DNAAF4, DNAAF5, DNAAF6, DNAAF8, DNAAF9,
DNAH11, DNAH12, DNAH14, DNAH2, DNAH3, DNAH6, DNAH7, DNAH9, DNAI1, DNAI3, DNAI4, DNAI7, DNAJA1, DNAJA2, DNAJA3, DNAJB1, DNAJB11, DNAJB12, DNAJB13, DNAJB14, DNAJB2, DNAJB4, DNAJB5, DNAJB6, DNAJB9,
DNAJC1, DNAJC10, DNAJC11, DNAJC13, DNAJC14, DNAJC16, DNAJC17, DNAJC18, DNAJC19, DNAJC2, DNAJC21, DNAJC22, DNAJC25, DNAJC25-GNG10, DNAJC27, DNAJC28, DNAJC3, DNAJC30, DNAJC4, DNAJC5, DNAJC6, DNAJC7, DNAJC8, DNAJC9, DNAL1,
DNAL4, DNALI1, DNASE1, DNASE1L1, DNASE1L2, DNASE2, DNER, DNLZ, DNM1, DNM1L, DNM2, DNM3, DNMBP, DNMT1, DNMT3A, DNMT3B, DNPEP, DNPH1, DNTTIP1, DNTTIP2, DOC2A, DOC2B, DOCK1, DOCK10, DOCK11,
DOCK2, DOCK3, DOCK4, DOCK5, DOCK6, DOCK7, DOCK8, DOCK9, DOHH, DOK1, DOK3, DOK4, DOK6, DOK7, DOLK, DOLPP1, DONSON, DOP1A, DOP1B, DORIP1, DOT1L, DPAGT1, DPCD, DPEP1, DPF1,
DPF2, DPF3, DPH1, DPH2, DPH3, DPH5, DPH6, DPH7, DPM1, DPM2, DPM3, DPP10, DPP3, DPP4, DPP6, DPP7, DPP8, DPP9, DPY19L1, DPY19L2, DPY19L3, DPY19L4, DPY30, DPYD, DPYSL2,
DPYSL3, DPYSL4, DPYSL5, DQX1, DR1, DRAM1, DRAM2, DRAP1, DRAXIN, DRC1, DRC10, DRC11, DRC3, DRC4, DRC5, DRC7, DRC8, DRC9, DRD1, DRD2, DRG1, DRG2, DRGX, DROSHA, DSC2,
DSC3, DSCAM, DSCAML1, DSCC1, DSCR4, DSCR8, DSE, DSEL, DSG2, DSG3, DSN1, DSP, DST, DSTN, DSTYK, DTD1, DTD2, DTL, DTNA, DTNB, DTNBP1, DTWD1, DTWD2, DTX2, DTX3L,
DTX4, DTYMK, DUOX1, DUOXA1, DUS1L, DUS2, DUS3L, DUS4L, DUSP1, DUSP10, DUSP11, DUSP12, DUSP13B, DUSP14, DUSP15, DUSP16, DUSP18, DUSP19, DUSP2, DUSP22, DUSP23, DUSP26, DUSP28, DUSP3, DUSP4,
DUSP5, DUSP6, DUSP7, DUSP8, DUSP9, DUT, DVL1, DVL2, DVL3, DXO, DYDC1, DYDC2, DYM, DYNC1H1, DYNC1I1, DYNC1I2, DYNC1LI1, DYNC1LI2, DYNC2H1, DYNC2I1, DYNC2I2, DYNC2LI1, DYNLL1, DYNLL2, DYNLRB1,
DYNLRB2, DYNLT1, DYNLT2, DYNLT2B, DYNLT3, DYNLT4, DYNLT5, DYRK1A, DYRK1B, DYRK2, DYRK3, DYRK4, DYSF, DZANK1, DZIP1, DZIP3, E2F1, E2F2, E2F3, E2F4, E2F5, E2F6, E2F7, E2F8, E4F1,
EAF2, EAPP, EARS2, EBAG9, EBF1, EBF2, EBF3, EBF4, EBI3, EBP, EBPL, ECD, ECE1, ECE2, ECH1, ECHDC1, ECHDC2, ECHDC3, ECHS1, ECI1, ECI2, ECM1, ECPAS, ECSIT, ECT2,
ECT2L, EDA, EDARADD, EDC4, EDDM13, EDEM1, EDEM2, EDEM3, EDF1, EDIL3, EDN1, EDN2, EDN3, EDRF1, EEA1, EED, EEF1A1, EEF1A2, EEF1AKMT1, EEF1AKMT2, EEF1AKMT3, EEF1AKMT4, EEF1AKMT4-ECE2, EEF1B2, EEF1D,
EEF1E1, EEF1E1-BLOC1S5, EEF1G, EEF2, EEF2K, EEF2KMT, EEFSEC, EEIG1, EEIG2, EEPD1, EFCAB10, EFCAB11, EFCAB12, EFCAB13, EFCAB14, EFCAB5, EFCAB7, EFCAB9, EFCC1, EFEMP1, EFEMP2, EFHB, EFHC1, EFHC2, EFHD1

Transcription factor: NRF1 (nuclear respiratory factor 1)
